Transcription factor: ZNF335 (zinc finger protein 335)
Species: Homo sapiens
Database: ChEA3 tissue library, cervix
Content: genes co-expressed with the factor in samples of this tissue

Co-expressed genes (300):
POLG, DRG2, PPRC1, BRD2, SEC16A, SLC12A4, KCNK5, CDAN1, IGHMBP2, PITPNM2, NLE1, DHX34, NECAB3, MAU2, ZFYVE27, ZBTB48, MZF1, ESPL1, DHX37, CENPT, MYBBP1A, PHF12, DNM2, CLUH, WASH6P,
ATP13A1, CC2D1B, MCM5, PCNX3, DHX30, RRP12, ZNF707, ZNF446, SH3GLB2, AARS2, TRMU, RBM14, POLL, ANAPC2, TMPRSS9, TJAP1, WDR62, MPP3, CARS2, ZNF324, PPP1R3F, ARFGAP1, LEMD2, SMG9, LRRC41,
CABIN1, FBXO46, ZC3H3, USP19, ATAD3B, KRABD3, C15orf62, ZNF646, TRMT1, MED22, SMPD4, TRMT2A, DUS3L, DNAH1, GCN1, RHBDD3, SKIC2, RECQL5, CPSF1, NOL6, ASXL1, VAC14, SNAPC4, TRAF2, HSD17B1,
MUS81, MAPK8IP3, ZNF324B, KIAA1671, SLC2A8, DENND4B, MTG2, CSNK1D, TARBP2, KAZALD1, TRAF4, FBXW9, TBC1D10C, RCE1, FASTKD4, RPTOR, SLC29A2, CNTROB, BRPF1, MOV10, GNB1L, ARHGEF17, AMBRA1, DPH7, PFAS,
KMT2D, GEMIN4, PHF8, TRIM11, TYK2, APBB3, ATXN7L2, TLE3, LZTR1, ZNF687, INPP5E, ZXDC, MED15, FANCA, POLRMT, NADSYN1, SDHAP2, PPP1R10, IGF1R, ARHGEF4, MST1, SIRT7, GDPD5, POLR1A, GTPBP1,
LMTK2, EHMT1, ACBD4, RAI1, WDR4, NDOR1, ACOT8, KIF22, CEP72, NPHP4, ABCB8, TMCO6, WASH3P, ANKS3, ZNF500, HIP1R, RNF123, RNF207, PPIL2, SETD1B, PDCD11, USP20, CAD, CLK3, CDK10,
ABTB2, DIDO1, AC093838.4, GTF3C1, AEN, PRICKLE3, ZNF276, TOP3B, LCAT, LDLR, TRAPPC14, PRRC2B, OSBPL5, TEPSIN, FCSK, PTPRS, ATRIP, TACC2, PILRB, TAF1C, TYSND1, DNAAF8, ILF3, FLNB, TPCN1,
GPR179, SPPL2B, MYO19, SLC41A3, EPPK1, RPAP1, NXF1, ARHGAP39, STAG3L5P, HDAC7, POLR2A, FAM193B, POLE, GCDH, MIGA2, ARRDC1, CPSF4, THEM6, SPOUT1, XAB2, HCFC1, ZZEF1, POLM, PRMT7, GGN,
CHPF2, DGKZ, SUGP1, PHKG1P2, ZNF746, MAN2C1, PC, HROB, ATG2A, MTHFR, DDX56, NCKAP5L, TCOF1, FHOD1, SCAP, EDC4, MAP3K11, MRM1, WASH2P, CES3, RP11-175B9.2, TPPP, LRP5L, DGCR6, VPS18,
DXO, LRRC14, SZT2, TICRR, CUL9, KCTD13, SGSH, ACAD9, MAP3K10, SCRIB, SLC6A9, SHARPIN, PHYHIP, FBXL6, INTS1, UHRF1, IFT140, CAMKK1, SREBF1, LRRC8E, TNPO2, HECTD4, MMP24, ESRP2, MICAL3,
TOP3A, SMG5, PUS1, CNNM3, MTG1, SLC7A5P1, GTPBP3, ARFGAP2, LTO1, POLR3A, DPF2, TMEM184A, HM13, ELAC2, C2CD2L, MLLT6, CELSR1, HGS, KIFC3, TAOK2, LIME1, FHIP2B, INPPL1, TAF6L, SLC27A1,
PATZ1, UBR4, ZP1, GIGYF1, BCAN, EPHB4, SLC66A1, MIB2, PDXK, TMEM234, WASH5P, POLR3E, ARMC5, CARD10, PYCR3, TENT4A, GBF1, ULK1, PLXNA1, PHRF1, TRIM27, TBC1D8, ACTL10, WDR55, PELP1
